GO term: programmed necrotic cell death
Species: Caenorhabditis elegans
Database: Gene Ontology annotations
Description: A necrotic cell death process that results from the activation of endogenous cellular processes, such as signaling involving death domain receptors or Toll-like receptors.
Identifier: GO:0097300
Synonyms: programmed cell death by necrosis
Parent terms: is a programmed cell death
Child terms with annotated genes: necroptotic process (13)
Aspect: biological process
Evidence codes: IGI genetic interaction

Genes annotated directly (2):
- asp-3 (Aspartic protease 3): involved in, IGI with deg-3 PMID:12410314; IGI with mec-4 PMID:12410314
- asp-4 (Aspartic protease 4): involved in, IGI with deg-3 PMID:12410314; IGI with mec-3 PMID:12410314

Further genes annotated to more specific terms (13):
- clp-1 (Calpain clp-1)
- dpy-23 (AP-2 complex subunit mu)
- dyn-1 (Dynamin)
- lgg-1 (Protein lgg-1)
- rme-1 (Dynamin-type G domain-containing protein)
- snt-1 (C2 domain-containing protein;Synaptotagmin-1)
- unc-104 (Kinesin-like protein unc-104)
- unc-11 (Phosphatidylinositol-binding clathrin assembly protein unc-11)
- unc-116 (Kinesin heavy chain)
- unc-26 (Synaptojanin)
- unc-57 (Endophilin-A homolog)
- vha-2 (V-type proton ATPase 16 kDa proteolipid subunit c 3)
- Y53F4B.1 (Protein kinase domain-containing protein)
